Organism: Mus musculus
Source: Mouse Genome Informatics, Mammalian Phenotype annotations of single-gene genotypes
Further genes annotated only to more specific terms: 440

Genes whose perturbation gives this phenotype (5):
- Abi1 (abl interactor 1): Abi1<tm1Pen>/Abi1<tm1Pen> PMID:21173240
- Acvrl1 (activin A receptor, type II-like 1): Acvrl1<tm1Dgen>/Acvrl1<tm1Dgen> PMID:22783020
- Alpk3 (alpha-kinase 3): Alpk3<Gt(OST149512)Lex>/Alpk3<Gt(OST149512)Lex> PMID:21441111
- Cdk13 (cyclin dependent kinase 13): Cdk13<tm1a(EUCOMM)Hmgu>/Cdk13<tm1a(EUCOMM)Hmgu> PMID:31440507
- Tmem100 (transmembrane protein 100): Tmem100<tm1.1Ysai>/Tmem100<tm1.1Ysai> PMID:22783020

Phenotype: abnormal heart layer morphology
any structural anomaly of the laminar structure of the heart
Identifier: MP:0010545
Synonyms: abnormal cardiac layer morphology
Parent terms: is a abnormal heart morphology
Child terms with annotated genes: abnormal endocardium morphology (27); abnormal myocardium layer morphology (437); abnormal subendocardium layer morphology (1)
